gga-miR-1649-3p
Gallus gallus, miRDB v6.0

Method: targets predicted by MirTarget, scored from 50 to 100; a score above 80 is most likely real

Predicted targets, score 80 to 90 (7):
ATG4A, DHCR7, IRF2BPL, LOC107054634, MLF1, POLR2D, TUBD1

Predicted targets, score 90 to 100 (2):
- SWSAP1 (SWIM-type zinc finger 7 associated protein 1)
- TBX15 (T-box transcription factor 15)

Transcript models since retired from RefSeq, score 80 or more (4):
XM_015296128, XM_015296134, XM_015296135, XM_415881
